Organism: Sus scrofa
Source: Gene Ontology annotations
Aspect: biological process
Evidence codes: IBA biological aspect of ancestor; IEA electronic annotation

Genes annotated directly (3):
- EGLN1 (egl-9 family hypoxia inducible factor 1): involved in, IBA
- EGLN3 (egl-9 family hypoxia inducible factor 3): involved in, IBA
- SIGMAR1 (sigma non-opioid intracellular receptor 1): involved in, IBA; IEA

Genes annotated directly: involved in, IEA (8):
BAX, PINK1, NAE1, KIF14, PCSK9, AKT1S1, FAIM2, TRIM2

Further genes annotated to more specific terms (90):
AGAP2, ATF4, BACE1, BBC3, BDNF, BOK, CASP10, CASP14, CASP3, CASP6, CASP7, CASP9, CCL2, CCL3L1, CHL1, CITED1, CLCF1, CNTF, CNTFR, CRLF1, CTNNB1, EN1, EN2, F1SV36, F1SV37,
F2R, FBXW7, FGF20, FOXB1, FOXO3, FZD1, FZD9, GDNF, GPRASP3, GRINA, GSK3A, HIF1A, IL10, IL27RA, IL6ST, ISL1, KCNB1, KDR, LOC641352, MAG, MDK, MEF2C, MT3, NDNF, NFATC4,
NGF, NONO, NPPC, NRBP2, NRP1, NTF3, NTF4, NTRK1, PAWR, PLA2G3, PLXND1, POU4F1, PPARGC1A, PPT1, PRKCI, PRKN, PRNP, RETREG1, RHOA, SEMA3E, SIX4, SLC1A1, SNX6, SOD1, SOD2,
STAT3, TFAP2B, TGFB2, TMBIM1, TMBIM4, TNF, TOX3, TREM2, TYRO3, UNC5B, VPS54, VSTM2L, WFS1, WNT1, ZPR1

GO term: regulation of neuron apoptotic process
Any process that modulates the occurrence or rate of cell death by apoptotic process in neurons.
Identifier: GO:0043523
Synonyms: regulation of apoptosis of neuronal cells; regulation of apoptosis of neurons; regulation of neuron programmed cell death; regulation of neuronal cell programmed cell death; regulation of programmed cell death of neuronal cells; regulation of programmed cell death, neurons
Parent terms: is a regulation of apoptotic process
Regulates: regulates neuron apoptotic process
Child terms with annotated genes: negative regulation of neuron apoptotic process (71); positive regulation of neuron apoptotic process (25); regulation of hippocampal neuron apoptotic process (1); regulation of oxidative stress-induced neuron intrinsic apoptotic signaling pathway (11); regulation of motor neuron apoptotic process (4)
